# ubiquitin-protein transferase activity

Organism: Caenorhabditis elegans
Source: Gene Ontology annotations
Aspect: molecular function
Evidence codes: IBA biological aspect of ancestor; IDA direct assay; IEA electronic annotation; ISS sequence or structural similarity; NAS non-traceable author statement

Catalysis of the transfer of ubiquitin from one protein to another via the reaction X-Ub + Y = Y-Ub + X, where both X-Ub and Y-Ub are covalent linkages.

Genes annotated directly (18):
- apc-11 (Anaphase-promoting complex subunit 11): enables, IDA PMID:15466891
- F16A11.1 (RING finger and SPRY domain-containing protein 1): enables, IEA; IBA
- gid-2 (RING-Gid-type domain-containing protein): contributes to, IBA | enables, IEA
- let-70 (Ubiquitin-conjugating enzyme E2 2): enables, IDA PMID:15466891
- madd-2 (E3 ubiquitin-protein ligase TRIM9): enables, IDA PMID:21338947
- maea-1 (E3 ubiquitin-protein transferase MAEA): contributes to, IBA | enables, IEA
- marc-1 (RING-CH-type domain-containing protein): enables, ISS; IBA
- marc-2 (RING-CH-type domain-containing protein): enables, ISS; IBA
- marc-3 (E3 ubiquitin-protein ligase marc-3): enables, ISS; IBA
- mgrn-1 (RING-type E3 ubiquitin transferase): enables, IEA; ISS PMID:24785082
- nhl-1 (RING finger protein nhl-1;RING-type domain-containing protein): enables, IDA PMID:15530417
- ntl-4 (CCR4-NOT transcription complex subunit 4): enables, IEA; IBA
- plr-1 (putative E3 ubiquitin-protein ligase plr-1): enables, ISS PMID:24401370
- prp-19 (Pre-mRNA-processing factor 19): enables, IEA; IBA
- rle-1 (Regulation of longevity by E3 ubiquitin-protein ligase): enables, IDA PMID:17276341
- rnf-113 (putative E3 ubiquitin-protein ligase rnf113): enables, IDA PMID:23555887; IBA
- ubc-13 (Ubiquitin-conjugating enzyme E2 13): contributes to, IDA PMID:15530417 | enables, IEA
- Y105E8A.14 (E3 ubiquitin-protein ligase): enables, IBA; IEA

Genes annotated directly: enables, IEA (26):
F56D2.2 ubc-21 ari-1.1 ufd-2 rbpl-1 pdr-1 herc-1 Y49F6B.9 hecw-1 ubc-14 etc-1 ari-1.2 eel-1 F56D2.5 ubr-5 wwp-1 oxi-1 Y92H12A.2 C17H11.6 sli-1 rfp-1 cyn-4 ari-1.4 ari-2 ari-1.3
hecd-1

Genes annotated directly: enables, ISS (4):
- lin-41 (Protein lin-41)
- marc-4 (RING-CH-type domain-containing protein)
- marc-5 (RING-CH-type domain-containing protein)
- marc-6 (RING-type E3 ubiquitin transferase)

Genes annotated directly: enables, IBA (8):
T02C1.2, cpna-1, C56A3.4, C26B9.6, C02B8.6, C55A6.1, nse-1, cpna-2

Complexes and other annotated entities (2):
- lep-2-lep-5-lin-28 ubiquitin ligase complex: enables, NAS PMID:30956008
- Anaphase-promoting complex: enables, NAS PMID:11861581

Further genes annotated to more specific terms (87):
ubc-7, F10G7.10, Y57A10A.31, mig-32, R05G6.4, C28G1.10, ZK993.2, Y71H2AM.3, T22C1.1, tag-314, arc-1, T05A12.4, T01G5.7, prx-10, rnf-145, rbx-1, par-2, ubc-6, uev-2, rbx-2, apc-10, brc-1, rnf-1, siah-1, ubc-8,
ubc-3, ubc-17, prx-2, trim-21, C10E2.2, C45G7.4, Y53G8AR.5, ubc-19, T20F5.6, ubc-22, Y38F1A.2, C36B1.9, znf-598, ubc-24, H05L14.2, Y54E10A.11, rnf-126, uev-3, ubr-4, C14B1.3, C34F6.7, ubc-25, ZC13.1, C01G6.4, ubc-1,
H10E21.5, tam-1, brd-1, spat-3, Y71F9AL.10, C06A5.8, din-1, ubr-1, Y48G1C.12, pqn-87, rnf-121, hrdl-1, lep-2, peli-1, mib-1, ZK993.5, sel-11, trul-1, T20F5.7, ubc-20, rpm-1, ubc-26, grif-1, glo-4, kcmf-1,
toe-4, F10D7.5, ubc-16, ubc-18, nhl-2, rnf-5, ubc-15, brap-2, ebax-1, C18B12.4, nhl-3, F40G9.17

Identifier: GO:0004842
Parent terms: is a ubiquitin-like protein transferase activity
Child terms with annotated genes: ubiquitin protein ligase activity (112); ubiquitin conjugating enzyme activity (23)
